proton transmembrane transport
Caenorhabditis elegans, Gene Ontology annotations

The directed movement of a proton across a membrane.

Identifier: GO:1902600
Synonyms: hydrogen ion transmembrane transport; hydrogen transmembrane transport
Parent terms: is a monoatomic cation transmembrane transport
Child terms with annotated genes: energy coupled proton transmembrane transport, against electrochemical gradient (4); synaptic vesicle lumen acidification (1); proton export across plasma membrane (1)
Aspect: biological process
Evidence codes: IBA biological aspect of ancestor; IDA direct assay; IEA electronic annotation; ISS sequence or structural similarity; NAS non-traceable author statement

Genes annotated directly (16):
- C46G7.1 (Ribonuclease kappa): involved in, IBA
- F49C12.12 (DUF1648 domain-containing protein;Ribonuclease kappa): involved in, IBA
- M02D8.3 (uncharacterized protein): involved in, IBA
- otpl-1 (OToPetrin-Like;Otopetrin-1;Otopetrin-2): involved in, IEA; IBA; ISS PMID:29371428
- otpl-2 (Otopetrin-2): involved in, IEA; IBA; ISS PMID:29371428
- otpl-3 (Otopetrin-2): involved in, IEA; IBA; ISS PMID:29371428
- otpl-4 (OToPetrin-Like): involved in, IEA; IBA; ISS PMID:29371428
- otpl-5 (Otopetrin-2): involved in, IEA; IBA; ISS PMID:29371428
- otpl-6 (OToPetrin-Like): involved in, IEA; IBA; ISS PMID:29371428
- otpl-7 (Otopetrin-2): involved in, IEA; IBA; ISS PMID:29371428
- otpl-8 (Otopetrin-2): involved in, IEA; IBA; ISS PMID:29371428
- pept-3 (Peptide transporter 3): involved in, IDA PMID:10734106
- vha-1 (V-type proton ATPase 16 kDa proteolipid subunit c 1): involved in, NAS PMID:9305897; IEA
- vha-10 (putative V-type proton ATPase subunit G): involved in, NAS PMID:16005300; IEA
- vha-12 (V-type proton ATPase subunit B 1): involved in, NAS PMID:15866168; IEA; IBA
- vha-2 (V-type proton ATPase 16 kDa proteolipid subunit c 3): involved in, NAS PMID:9305897; NAS PMID:9712884; IEA

Genes annotated directly: involved in, IEA (50):
- asb-1 (ATP synthase F(0) complex subunit B1, mitochondrial)
- asb-2 (ATP synthase F(0) complex subunit B2, mitochondrial)
- asg-1 (putative ATP synthase subunit g 1, mitochondrial)
- asg-2 (putative ATP synthase subunit g 2, mitochondrial)
- atp-1 (ATP synthase subunit alpha, mitochondrial)
- atp-2 (ATP synthase subunit beta, mitochondrial)
- atp-4 (ATP synthase-coupling factor 6, mitochondrial)
- atp-5 (ATP synthase subunit d, mitochondrial)
- atp-6
- cat-1 (Major facilitator superfamily (MFS) profile domain-containing protein)
- ctc-1
- ctc-2
- ctc-3
- cyc-1 (Cytochrome c domain-containing protein)
- CYTB (cytochrome b)
- F41E7.2 (Cation/H+ exchanger transmembrane domain-containing protein)
- gas-1 (putative NADH dehydrogenase)
- isp-1 (Cytochrome b-c1 complex subunit Rieske, mitochondrial)
- ND1 (NADH dehydrogenase subunit 1)
- ND2 (NADH dehydrogenase subunit 2)
- ND3 (NADH dehydrogenase subunit 3)
- ND6 (NADH dehydrogenase subunit 6)
- ndfl-4
- nduf-2.2 (Complex I-49kD)
- ndus-8 (putative NADH dehydrogenase)
- nduv-2 (putative NADH dehydrogenase)
- nhx-1 (Sodium/hydrogen exchanger)
- nhx-2 (Na(+)/H(+) exchanger protein 2)
- nhx-3 (putative Na(+)/H(+) antiporter nhx-3)
- nhx-5 (Sodium/hydrogen exchanger)
- nhx-6 (Sodium/hydrogen exchanger)
- nhx-9 (putative Na(+)/H(+) antiporter nhx-9)
- nnt-1 (NAD(P) transhydrogenase, mitochondrial)
- nuo-1 (NADH dehydrogenase)
- nuo-2 (NADH dehydrogenase)
- nuo-5 (NADH-ubiquinone oxidoreductase 75 kDa subunit, mitochondrial)
- pbo-4 (Na(+)/H(+) exchanger protein 7)
- R04F11.2 (ATP synthase F(0) complex subunit e, mitochondrial)
- slc-9B.1 (Cation/H+ exchanger transmembrane domain-containing protein)
- slc-9B.2 (Cation/H+ exchanger transmembrane domain-containing protein)
- unc-17 (Vesicular acetylcholine transporter unc-17)
- vha-11 (V-type proton ATPase subunit C)
- vha-14 (V-type proton ATPase subunit D)
- vha-15 (putative V-type proton ATPase subunit H 2)
- vha-16 (V-type proton ATPase subunit)
- vha-18 (putative V-type proton ATPase subunit H 1)
- vha-4 (V-type proton ATPase 21 kDa proteolipid subunit c'')
- vha-9 (putative V-type proton ATPase subunit F)
- vpat-1 (MFS domain-containing protein;Major facilitator superfamily (MFS) profile domain-containing protein)
- Y82E9BR.3 (ATP synthase c subunit)

Genes annotated directly: involved in, IEA; IBA (8):
- spe-5 (V-type proton ATPase subunit B 2)
- unc-32 (V-type proton ATPase 116 kDa subunit a 1)
- vha-13 (V-type proton ATPase catalytic subunit A)
- vha-17 (V-type proton ATPase subunit e)
- vha-5 (V-type proton ATPase 116 kDa subunit a 2)
- vha-6 (V-type proton ATPase 116 kDa subunit a 3)
- vha-7 (V-type proton ATPase 116 kDa subunit a 4)
- vha-8 (V-type proton ATPase subunit E)

Further genes annotated to more specific terms (3):
- ND5 (NADH dehydrogenase subunit 5)
- ND4 (NADH dehydrogenase subunit 4)
- nduf-7 (putative NADH dehydrogenase)
